Organism: Rattus norvegicus
Source: Gene Ontology annotations
Aspect: biological process
Evidence codes: ISO sequence orthology

Genes annotated directly (1):
- Pitx2 (paired-like homeodomain 2): acts upstream of or within, ISO

GO term: superior vena cava morphogenesis
The process in which the anatomical structure of superior vena cava generated and organized. The superior vena cava is a blood vessel that transports blood from the upper body to the heart.
Identifier: GO:0060578
Parent terms: is a venous blood vessel morphogenesis
